# chlamydia

Organism: Mus musculus
Source: Alliance of Genome Resources disease annotations
Evidence codes: IEA electronic annotation

A commensal bacterial infectious disease that is caused by Chlamydia trachomatis.

Associated genes (3):
- Foxp3 (forkhead box P3): marker via orthology, IEA based on FOXP3 (Hsa)
- Ido1 (indoleamine 2,3-dioxygenase 1): marker via orthology, IEA based on IDO1 (Hsa)
- Tgfb1 (transforming growth factor, beta 1): marker via orthology, IEA based on TGFB1 (Hsa)

Further genes annotated to more specific terms (20):
Col1a1 H2-D1 H2-K1 H2-L H2-M10.1 H2-M10.2 H2-M10.4 H2-M2 H2-M3 H2-Q1 H2-Q10 H2-Q2 H2-Q4 H2-Q6 H2-Q7 H2-Q8 H2-T23 Il10 Il17a Tnf

Identifier: DOID:11263
Synonyms: Chlamydia Infection; chlamydia infections; chlamydial disease; chlamydial Infection; chlamydia trachomatis infectious disease
Parent terms: is a commensal bacterial infectious disease; is a Bacterial Sexually Transmitted Diseases; is a Chlamydiaceae Infections
Child terms with annotated genes: trachoma (20)
